Organism: Homo sapiens
Source: DGIdb

Targets (4):
- FGFR3 (fibroblast growth factor receptor 3): inhibitor; ChEMBL, GuideToPharmacology, JAX-CKB
- FGFR2 (fibroblast growth factor receptor 2): inhibitor; ChEMBL, GuideToPharmacology, JAX-CKB
- FGFR4 (fibroblast growth factor receptor 4): inhibitor; GuideToPharmacology
- FGFR1 (fibroblast growth factor receptor 1): inhibitor; ChEMBL, GuideToPharmacology, JAX-CKB

Compound: TASURGRATINIB
